Organism: Homo sapiens
Source: Harmonizome dataset DisGeNET Gene-Phenotype Associations
Set type: phenotype
Association: gene-phenotype associations curated from genetic association studies
Measurement: genetic association by data aggregation from genome-wide association and other genetic association studies

Genes (8):
- CSHL1 (chorionic somatomammotropin hormone like 1)
- GHRH (growth hormone releasing hormone)
- GNRH1 (gonadotropin releasing hormone 1)
- GNRHR (gonadotropin releasing hormone receptor)
- KISS1 (KiSS-1 metastasis suppressor)
- KISS1R (KISS1 receptor)
- NR5A1 (nuclear receptor subfamily 5 group A member 1)
- TACR3 (tachykinin receptor 3)

Gene list: Necrosis Of Pituitary Gland (Postpartum)
Link: https://www.disgenet.org/browser/0/1/0/C2874189
